Amrinone
Homo sapiens, DSigDB

Evidence: PubChem bioassay activity

Targets (24):
- CYP2C19 (cytochrome P450 family 2 subfamily C member 19): Potency 5.0119 uM
- TDP1 (tyrosyl-DNA phosphodiesterase 1): Potency 16.3601 uM
- MAPT (microtubule associated protein tau): Potency 1.4125 uM; Potency 1.9953 uM; Potency 3.5481 uM; Potency 4.4668 uM
- PLIN1 (perilipin 1)
- GSTO1 (glutathione S-transferase omega 1)
- HIF1A (hypoxia inducible factor 1 subunit alpha): Potency 3.9811 uM
- ALDH1A1 (aldehyde dehydrogenase 1 family member A1): Potency 11.2202 uM
- GAPDH (glyceraldehyde-3-phosphate dehydrogenase)
- DLD (dihydrolipoamide dehydrogenase)
- ALOX15 (arachidonate 15-lipoxygenase): Potency 12.5893 uM
- EHMT2 (euchromatic histone lysine methyltransferase 2): Potency 5.6234 uM; Potency 44.6684 uM
- CYP1A2 (cytochrome P450 family 1 subfamily A member 2)
- PLK1 (polo like kinase 1): Potency 29.9349 uM
- ABHD5 (abhydrolase domain containing 5, lysophosphatidic acid acyltransferase)
- PLIN5 (perilipin 5)
- POLI (DNA polymerase iota): Potency 10.0 uM
- CYP3A4 (cytochrome P450 family 3 subfamily A member 4): Potency 19.9526 uM
- VCP (valosin containing protein)
- THRB (thyroid hormone receptor beta): Potency 14.1254 uM
- VDR (vitamin D receptor): Potency 19.9526 uM
- MPI (mannose phosphate isomerase)
- PRMT1 (protein arginine methyltransferase 1)
- S100A4 (S100 calcium binding protein A4)
- USP1 (ubiquitin specific peptidase 1): Potency 39.8107 uM
